Organism: Homo sapiens
Source: ChEA3 tissue library, liver
Content: genes co-expressed with the factor in samples of this tissue

Co-expressed genes (300):
NCOA6, ARID1A, CTPS2, PLXNA3, CHD6, RALGAPB, MTA3, ZMYM3, BCORL1, BCL9, MEX3A, MTCL2, ACIN1, UBQLN4, SIPA1L3, FOXA1, AP3D1, PRR12, MYO6, SUPT6H, ZBTB40, FAM222B, MAST2, ZNF391, ZNF83,
RAB15, CDKL5, BRPF3, GBF1, LLGL1, VPS37C, GSE1, BAZ2A, PROB1, ZSCAN12P1, PACS1, TEAD2, DAGLA, SLC7A6, IGSF3, TRIM3, KDM5B, DLG5, CCNJ, PRR36, TFCP2L1, SBK1, GON4L, ARHGAP8, GOLGA3,
VANGL2, ZBED4, TTC3, ZNF610, PLCG1, ZNF532, PRRC2A, EXD2, TMEM164, GRIP1, KDM5C, SDK2, ZNF142, ESRP1, CAPN13, ADCY6, TNPO2, CNOT3, PLEKHH1, ANKRD52, HOOK3, EXOC7, CSRNP2, SALL2, LIG3,
STX3, DVL3, TACC2, CNNM4, MOSPD1, RP5-1187M17.10, LASP1, DNAAF8, ARHGAP40, ADAM22, ZNF609, EP300, LAMB2, DOCK3, BCAM, NFYA, SPINT1, MRTFB, CASZ1, SLC4A8, UBA1, WDR6, TRPS1, ZNF160, CHD8,
MAP3K9, HS6ST2, LRRC1, DUSP13B, CASK, IGF2R, GPC3, ZNF607, BRD2, PI4KA, GANAB, ATP9A, PKDCC, SIPA1L1, ZNF827, MSTO2P, IGF2BP2, ATP2A2, DBN1, TYRO3, MAGED1, MACROH2A1, PUM1, KMT2D, CDC42BPG,
CYTH2, ZNF737, CTD-2046J7.1, ZSCAN2, ZNF555, GGA3, YLPM1, SYNJ2, CCDC120, NECTIN2, ERMP1, MEGF8, HNRNPA1P14, ITIH6, CCDC93, COL4A5, PRKCSH, AFP, LMTK3, FNBP1L, FGD1, SCMH1, FAM193A, GATA3, BPTF,
MFGE8, EDA, SREBF2, ZNF611, ABCC10, RAB5B, MAGED4B, SOX4, RAI1, SRRM2, MED13L, CNKSR1, ATXN2L, ZNF107, ASXL1, NEU1, TPM3P9, ACLY, CAPN14, MYO5C, GTF3C1, CMTM4, IGDCC4, GTF2IP4, ARID3B,
RCC2P6, PLBD2, SYNGAP1, SLC25A39P1, ZDHHC9, SPTAN1, IGF2BP1, MIER2, TNRC18P1, HSPA12A, ZMIZ1, MEX3C, TSC1, BRSK1, DDX42, TOP6BL, MYEF2, TESMIN, SLC25A36, SRGAP1, ADD1, SLC39A6, REEP1, ERBB4, VAT1,
SPINK1, ZNF165, IGF1R, FOXP4, PHF21B, SOS1, PPP2R3A, SLC1A3, RGP1, ZBTB12, ZNF761, SOCS7, COL4A6, CADM4, NUCLEOLINP1, ZBTB9, SLC9A6, JPT2, PLXNA1, SUCO, BLTP2, SPMIP5, FAF2, PARM1, FAXC,
PTPN23, AC013268.3, FLRT3, RERE, ZNF204P, EDA2R, CBFA2T2, FSCN2, FOXK2, ARHGEF17, SMARCA4, LARP4B, ZFYVE26, CABLES2, ZNF431, XPR1, GOLM1, PACS2, PI4KAP2, PSEN1, PLEKHG2, RP11-49C9.2, XXBAC-B562F10.11, CSNK1D, UBE2Q2,
NKAIN1, PACSIN2, PGR, THSD4, TBC1D9, PCDHGB1, DCAF7, ZNF473, AC004813.1, TLK2, ELAPOR1, ATXN7L3, PVR, CLDN6, SMG5, SPINDOC, BIN1, RP11-88E18.1, ZMYND8, HNRNPA1P27, RNF216P1, CUL7, PIP5K1C, IL17RD, NUTM2G,
TRIM11, SMCR8, LAMA1, YTHDF1, NLRP2, NPC1, CALR, THOC5, SYTL5, ZSCAN20, APBB1, KPNA3, TRIM6, FAM174B, GRAMD4P8, TBL1X, APLP2, TRAF4, RCBTB1, SDK1, NPLOC4, DLG3, MYRF, RPN2, SLC25A29

Transcription factor: ZFHX2 (zinc finger homeobox 2)
